Organism: Homo sapiens
Source: Harmonizome dataset HMDB Metabolites of Enzymes
Set type: metabolite
Association: protein-metabolite associations by manual literature curation
Measurement: association by literature curation

Genes (108):
PNLIPRP2, MOGAT2, PRKD1, PNPLA4, LIPF, DGAT1, DGKE, PLCZ1, DGKG, CHPT1, DGKD, PLCD4, RASGRP4, DAGLB, PLCB1, PLCD1, TRPC7, CDIPT, LPL, PRKCD, RASGRP2, SLC27A1, RAPGEF2, LIPG, STAC3,
AGK, RASSF1, CDC42BPA, PRKCB, CDC42BPG, PRKCH, CDC42BPB, DGKQ, PRKD2, PRKCE, ROCK1, MYO9B, PLPP3, LIPC, PLCG1, DGKK, PRKCI, RASGRP1, VAV2, PRKCZ, PRKD3, KSR2, SGMS1, ARHGEF2, PLCB3,
ARHGAP29, AWAT1, PLCE1, PLCB2, LIPE, UNC13B, AWAT2, TRPC3, PLCD3, PITPNM1, SGMS2, ROCK2, GMIP, ARHGEF28, TRPC6, CIT, PNPLA3, DGKA, DGAT2L6, PLEKHM3, ARAF, PCYT1A, PRKCA, ARHGAP45, DAGLA,
DGAT2, VAV3, DGKB, PLPP2, CDS2, MOGAT3, MOGAT1, PGS1, BRAF, KSR1, CEL, PLEKHM1, PNPLA2, CDS1, DEF8, PNLIPRP1, PLCB4, PNLIP, DGKI, DGKH, PRKCG, PLCG2, TNS2, PLCH1, PNLIPRP3,
UNC13A, RAF1, PLPP1, AKAP13, PLCH2, GAL3ST1, PRKCQ, UNC13C

Gene list: DG(20:2n6/0:0/18:4n3)
Link: http://www.hmdb.ca/metabolites/HMDB56316
